# abolished double-stranded DNA binding

Organism: Schizosaccharomyces pombe
Source: PomBase single-locus phenotype annotations

A molecular function phenotype in which double-stranded DNA binding by a gene product does not occur, when a gene or the bound DNA sequence is mutated. The affected gene product may be encoded by the mutated gene, or by a different gene.

Genes whose perturbation gives this phenotype (1):
- mis4 (adherin Mis4): mis4-C-B (amino_acid_deletion_and_mutation, Not assayed or wild type, gel electrophoresis) PMID:33176147

Identifier: FYPO:0007543
Synonyms: abolished dsDNA binding; double-stranded DNA binding abolished
Parent terms: is a abolished DNA binding
